Organism: Arabidopsis thaliana
Source: AGRIS AtRegNet

DAP-seq targets, PMID 27203113 (841):
4CL1, AAH, ABCB21, ABCB23, ABCG29, ABCG41, ABCI14, ACL5, ACP4, ACR9, ACYB-2, ADS1, AFH1, AFO, AGL104, AGL21, AGL6, AGO9, AHL22, APC6, APL, APX1, ARF19, ARI11, ARK2,
ARP4, ARV2, ASE2, ASL15, AT1G01073, AT1G01320, AT1G01453, AT1G01490, AT1G02391, AT1G02660, AT1G03830, AT1G04150, AT1G04480, AT1G04990, AT1G05835, AT1G06002, AT1G06170, AT1G06330, AT1G06580, AT1G06700, AT1G07025, AT1G07870, AT1G09390, AT1G10880, AT1G11265,
AT1G12230, AT1G12490, AT1G12990, AT1G13940, AT1G14580, AT1G14780, AT1G14810, AT1G15740, AT1G15757, AT1G15800, AT1G19880, AT1G20070, AT1G20132, AT1G20875, AT1G20880, AT1G20890, AT1G21400, AT1G22560, AT1G22910, AT1G24256, AT1G24300, AT1G25520, AT1G27040, AT1G27050, AT1G27290,
AT1G28280, AT1G30870, AT1G33010, AT1G33420, AT1G33450, AT1G33910, AT1G34110, AT1G34220, AT1G34230, AT1G35420, AT1G35614, AT1G35960, AT1G36360, AT1G36730, AT1G36732, AT1G37000, AT1G37170, AT1G37669, AT1G37999, AT1G38185, AT1G42050, AT1G42200, AT1G42230, AT1G43005, AT1G43624,
AT1G43740, AT1G43760, AT1G43775, AT1G43940, AT1G43980, AT1G44040, AT1G44050, AT1G48080, AT1G50630, AT1G51172, AT1G51840, AT1G52615, AT1G54430, AT1G54520, AT1G56220, AT1G58320, AT1G60150, AT1G60890, AT1G61640, AT1G62290, AT1G62301, AT1G62480, AT1G63630, AT1G63640, AT1G64140,
AT1G64142, AT1G64500, AT1G64560, AT1G66210, AT1G66290, AT1G68552, AT1G70620, AT1G70750, AT1G71110, AT1G71360, AT1G72175, AT1G72220, AT1G72390, AT1G74330, AT1G75810, AT1G76460, AT1G77160, AT1G78020, AT1G78880, AT1G78882, AT1G79030, AT1G79470, AT1G80130, AT1G80440, AT1G80745,
AT1G80831, AT2G01023, AT2G01990, AT2G02690, AT2G03250, AT2G04041, AT2G04795, AT2G05760, AT2G06125, AT2G06390, AT2G06560, AT2G06830, AT2G07635, AT2G07770, AT2G07780, AT2G07791, AT2G09970, AT2G10250, AT2G10300, AT2G10830, AT2G10910, AT2G11166, AT2G11610, AT2G12330, AT2G12340,
AT2G12500, AT2G12640, AT2G13180, AT2G13542, AT2G13720, AT2G14020, AT2G14630, AT2G15500, AT2G16980, AT2G18360, AT2G20380, AT2G21520, AT2G22426, AT2G22482, AT2G23020, AT2G23650, AT2G25520, AT2G27080, AT2G27160, AT2G28220, AT2G28280, AT2G31080, AT2G31210, AT2G31218, AT2G31560,
AT2G33280, AT2G35280, AT2G35880, AT2G36220, AT2G36350, AT2G36360, AT2G38255, AT2G38260, AT2G39950, AT2G41231, AT2G41250, AT2G41770, AT2G42100, AT2G42150, AT2G42270, AT2G43160, AT2G43230, AT2G43340, AT2G43560, AT2G44660, AT2G44730, AT2G44830, AT2G45230, AT2G45590, AT2G46380,
AT2G46550, AT2G46580, AT2G47370, AT3G02290, AT3G03670, AT3G04000, AT3G04850, AT3G06090, AT3G06130, AT3G06470, AT3G06770, AT3G08640, AT3G08762, AT3G09160, AT3G10415, AT3G10610, AT3G11590, AT3G11960, AT3G12710, AT3G13760, AT3G14410, AT3G15220, AT3G15585, AT3G15602, AT3G15870,
AT3G16850, AT3G18560, AT3G18770, AT3G19550, AT3G20300, AT3G20640, AT3G21140, AT3G22270, AT3G25790, AT3G27210, AT3G27325, AT3G27350, AT3G29630, AT3G29791, AT3G29830, AT3G30320, AT3G30420, AT3G30582, AT3G30710, AT3G30714, AT3G30715, AT3G30818, AT3G30834, AT3G31367, AT3G31420,
AT3G32035, AT3G32970, AT3G32975, AT3G33058, AT3G33069, AT3G33076, AT3G33080, AT3G33084, AT3G33100, AT3G33103, AT3G33106, AT3G33205, AT3G41345, AT3G41761, AT3G41979, AT3G42047, AT3G42179, AT3G42190, AT3G42240, AT3G42316, AT3G42430, AT3G42540, AT3G42716, AT3G42794, AT3G43070,
AT3G43153, AT3G43175, AT3G43260, AT3G43402, AT3G43528, AT3G43740, AT3G44005, AT3G44010, AT3G44240, AT3G44245, AT3G44330, AT3G44370, AT3G44380, AT3G44420, AT3G46430, AT3G46540, AT3G47530, AT3G48900, AT3G49720, AT3G50340, AT3G50651, AT3G52710, AT3G53950, AT3G54450, AT3G55646,
AT3G56330, AT3G56370, AT3G57062, AT3G57810, AT3G57880, AT3G58430, AT3G58730, AT3G60520, AT3G60760, AT3G61690, AT3G61826, AT3G62060, AT3G63270, AT4G01330, AT4G02800, AT4G03310, AT4G03860, AT4G04190, AT4G04296, AT4G04316, AT4G04460, AT4G04632, AT4G05591, AT4G06474, AT4G06477,
AT4G06608, AT4G06609, AT4G06636, AT4G07380, AT4G07515, AT4G07524, AT4G07664, AT4G07820, AT4G07920, AT4G07932, AT4G08032, AT4G08056, AT4G08078, AT4G08110, AT4G08136, AT4G08345, AT4G08370, AT4G08760, AT4G09875, AT4G10010, AT4G10500, AT4G10860, AT4G14200, AT4G16155, AT4G16380,
AT4G16750, AT4G17670, AT4G17800, AT4G18660, AT4G20180, AT4G20800, AT4G20930, AT4G21213, AT4G21437, AT4G22770, AT4G23440, AT4G23490, AT4G23635, AT4G24030, AT4G24060, AT4G24290, AT4G25070, AT4G26555, AT4G27100, AT4G28200, AT4G28240, AT4G29090, AT4G29310, AT4G30780, AT4G30825,
AT4G30830, AT4G30940, AT4G31441, AT4G31615, AT4G32020, AT4G32030, AT4G33180, AT4G33440, AT4G33970, AT4G34975, AT4G35320, AT4G35400, AT4G35750, AT4G35820, AT4G35880, AT4G37440, AT4G37950, AT4G38340, AT4G38900, AT4G39360, AT4G39780, AT4G39955, AT4G39985, AT5G01390, AT5G01881,
AT5G02340, AT5G02580, AT5G03310, AT5G04020, AT5G05910, AT5G06278, AT5G06590, AT5G06970, AT5G06980, AT5G07590, AT5G08139, AT5G08695, AT5G09876, AT5G10820, AT5G10990, AT5G11230, AT5G13548, AT5G14230, AT5G14690, AT5G14790, AT5G15000, AT5G15950, AT5G16250, AT5G17350, AT5G18130,
AT5G18590, AT5G18610, AT5G19095, AT5G19760, AT5G19940, AT5G20370, AT5G20430, AT5G20880, AT5G21020, AT5G21070, AT5G21280, AT5G21940, AT5G22520, AT5G24155, AT5G24610, AT5G24810, AT5G24915, AT5G26590, AT5G27920, AT5G28410, AT5G28660, AT5G28667, AT5G28765, AT5G29550, AT5G29560,
AT5G29890, AT5G31821, AT5G32053, AT5G32345, AT5G32410, AT5G32471, AT5G33300, AT5G33421, AT5G34358, AT5G34431, AT5G35331, AT5G35336, AT5G35413, AT5G35416, AT5G35602, AT5G36905, AT5G37125, AT5G37250, AT5G37540, AT5G37570, AT5G38300, AT5G38610, AT5G39030, AT5G40050, AT5G40470,
AT5G40700, AT5G40860, AT5G41675, AT5G43020, AT5G43405, AT5G45210, AT5G45650, AT5G47060, AT5G47430, AT5G48220, AT5G48740, AT5G49120, AT5G49138, AT5G49500, AT5G49746, AT5G52330, AT5G52530, AT5G54930, AT5G55180, AT5G55430, AT5G56240, AT5G56260, AT5G56460, AT5G57000, AT5G57410,
AT5G57580, AT5G57610, AT5G57885, AT5G59020, AT5G60840, AT5G61997, AT5G62570, AT5G62890, AT5G62960, AT5G64780, AT5G65470, AT5G65900, AT5G66290, AT5G66770, AT5G67411, AT5G67455, ATCSLA09, ATHM3, ATLP-1, ATRER1C1, ATSIK, ATSRL1, BAM1, BBX16, BBX21,
BBX28, BBX9, BES1, BGAL1, BGAL10, BGAL12, BGLU29, BIM1, BIO2, BIP1, BLH1, BON2, BOP1, BPEp, BRG2, BRG3, BRI1, BRM, BRU6, BT2, BT5, BXL2, BZIP34, BZIP61, BZR1,
CAS1, CAT8, CBF4, CCA1, CDT1B, CEN2, CES, CESA1, CESA2, CESA5, CESA6, CHR17, CHX12, CHX23, CHX24, CIA2, CIP1, CIPK19, CIPK9, CKX5, CMPG2, COL4, COL9, COR314-TM2, COR47,
cpHsc70-1, CRF10, CRF3, CRK, CRN, CSY3, CXIP2, CYCA1;2, CYP707A3, CYP712A1, CYP79B2, CYP79B3, DAN1, DDF1, DET2, DIM1B, DIN10, DIS2, DMS11, DOT5, DREB1A, EBS1, EDA4, EDR1, EDS16,
EME1B, EML3, ENT7, EPC1, ERF14, ERF4, ERL1, ERS2, ESC, EXGT-A3, EXL2, EXL3, EXO70H4, EXPA2, F8H, FAB1D, FAD2, FBA5, FBH3, FDH, FHL, FLA9, FRO2, FRO3, FRS5,
FU, GA3OX2, GA3OX4, GAMMA-ADAPTIN 1, GBF2, GBF3, GCT, GGH1, GH9B17, GID1B, GLR5, GolS2, GT2, GTE2, GTE7, HA2, HAM4, HAT2, HB-2, HB16, HB17, HDS, HGL1, HMGB5, HSFA3,
HY2, HY5, IAA10, IAA9, IAMT1, ICL, IDD5, ILR2, INO, INT4, IPT9, IQD1, iqd2, Iqd4, KIPK, LBD18, LBD4, LBD41, LCR5, LCR50, LUG, LUL4, MAP65-1, MAP65-2, MIPS1,
MIR862, MLP168, MRLK, MS3, MYA1, MYB120, MYB17, NAC004, NAC007, NAC012, NAC044, NAC053, NAC076, NAC083, NAC2, NAC3, NAGS2, NAS2, NBR1, NCED3, NEF1, NET3A, NFXL1, NIA1, NIMIN-3,
NPSN11, NRT1.8, NTF2A, NUDT16, NUDX25, NUP1, OASA2, OFP1, PAL3, PAP1, PAPS2, PERK12, PHT4;5, PIL1, PIL2, PLA2-ALPHA, PLAT3, PME3, PnsB1, PnsL4, POM1, PRAF1, PRMT4B, PRXCA, PSAL,
PUB9, PYL5, PYL6, RABA4C, RALFL20, RALFL22, RALFL6, RAV1, RBL, RBL14, RBOH F, RBP47A, RBP47B, RDUF1, REV, REV3, RGA1, RHA2B, RHD3, RING, RKF3, RLM3, RLP39, RLP42, RLT2,
RPK1, RPN1A, RPS15, RRP41, RSZ21, RTFL15, SBE2.2, SBH2, SHS1, SHV3, SIG4, SNRK2.10, SNRK2.4, SPIK, SPK1, SPL, SPL1, SPL12, SPL14, SSP4, STO, STP12, STZ, SULTR1;1, TCP11,
THAS1, TIC, Tic62, TPPH, TPPI, TPS11, TRP1, TSD2, UBA1, UBC16, UBC25, UBP14, UBP26, UBQ10, UFO, UGT72E2, UGT76D1, UMAMIT10, UP6, UPL4, VEL1, VLN1, VMA10, WAG1, WAG2,
WDR55, WIP3, WNK9, WRKY11, WRKY21, WRKY39, WRKY47, WRKY68, WRKY7, WRR4, XIH, XLG1, XND1, ZAP1, ZAT11, ZFN2

Transcription factor: AT5G23280
